absent lung bud
Xenopus tropicalis, Xenbase phenotype annotations

Absence of lung bud.

Identifier: XPO:0125791
Synonyms: missing lung bud

Genes whose perturbation gives this phenotype (2):
- tbx5 (T-box 5): CRISPR PMID:30352852
- wnt2b (Wnt family member 2B): morpholino injection PMID:22791896
